Set: MP:0002786 abnormal Leydig cell morphology
Species: Mus musculus
Database: Enrichr library MGI Mammalian Phenotype 2017
Set type: genes associated with a phenotype

Genes (11):
- Dhh (desert hedgehog)
- Acsbg1 (acyl-CoA synthetase bubblegum family member 1)
- Nhlh2 (nescient helix loop helix 2)
- Star (steroidogenic acute regulatory protein)
- Rnf168 (ring finger protein 168)
- Gnrhr (gonadotropin releasing hormone receptor)
- Trim37 (tripartite motif-containing 37)
- Bdkrb2 (bradykinin receptor, beta 2)
- Sult1e1 (sulfotransferase family 1E, member 1)
- INS
- Nkx2-1 (NK2 homeobox 1)
